Disease: human cytomegalovirus infection
Species: Rattus norvegicus
Database: Alliance of Genome Resources disease annotations
Description: A viral infectious disease that has material basis in Human betaherpesvirus 5 (Cytomegalovirus humanbeta5).
Identifier: DOID:0080827
Parent terms: is a Cytomegalovirus Infections
Evidence codes: IEA electronic annotation

Associated genes (2):
- Kir3dl1 (killer cell immunoglobulin like receptor, three Ig domains and long cytoplasmic tail 1): implicated via orthology, IEA based on KIR3DS1 (Hsa)
- Ren (renin): marker via orthology, IEA based on REN (Hsa)
